Cell type: Mesenchymal cell, Adrenal gland
Species: Homo sapiens
Database: CellMarker 2.0
Cell Ontology: CL:0008019
Papers: Single-nuclei transcriptomes from human adrenal gland reveal distinct cellular identities of low and high-risk neuroblastoma tumors. Nature communications 2021 (PMID 34493726)
Tissue: Adrenal gland
Condition: normal

Marker genes (8):
- COL12A1 (collagen type XII alpha 1 chain): experiment (PMID 34493726)
- COL1A2 (collagen type I alpha 2 chain): experiment (PMID 34493726)
- COL6A3 (collagen type VI alpha 3 chain): experiment (PMID 34493726)
- CXCL12 (C-X-C motif chemokine ligand 12): experiment (PMID 34493726)
- DCN (decorin): experiment (PMID 34493726)
- PDGFRA (platelet derived growth factor receptor alpha): experiment (PMID 34493726)
- PDGFRB (platelet derived growth factor receptor beta): experiment (PMID 34493726)
- PRRX1 (paired related homeobox 1): experiment (PMID 34493726)
